acute retinal necrosis syndrome
Homo sapiens, Alliance of Genome Resources disease annotations

Mild to fulminant necrotizing vaso-occlusive retinitis associated with a high incidence of retinal detachment and poor vision outcome.

Identifier: DOID:3611
Synonyms: acute retinal necroses; acute retinal necrosis
Parent terms: is a retinitis
Evidence codes: IAGP association of genotype and phenotype; IEP expression pattern

Associated genes (2):
- IFNG (interferon gamma): marker, IEP PMID:12928903
- HLA-B (major histocompatibility complex, class I, B): implicated, IAGP PMID:2801857
